Organism: Caenorhabditis elegans
Source: WormEnrichr library GO Cellular Component GeneRIF Predicted zscore
Set type: genes predicted for the term from their co-expression with genes already linked to it

Genes (200):
pde-3, ckr-2, cls-3, rgs-6, lin-41, Y43F8C.3, unc-79, gcy-19, cdka-1, F10E7.9, ptl-1, C01F1.6, hda-4, rbc-2, aexr-3, frpr-19, W04A8.6, unc-71, pod-1, T28D6.5, T19B4.5, clp-4, pdfr-1, H10E21.5, F53C3.5,
lgc-56, hmp-2, unc-16, sul-2, F22G12.4, gei-17, DH11.5, ddl-2, seb-3, vps-50, jip-1, ret-1, dyn-1, lst-4, K11H12.9, dhs-17, T04C9.1, vps-15, tyra-3, crf-1, unc-108, F33E11.3, gbb-1, cyld-1, dmsr-8,
jnk-1, C03H5.6, daf-37, tsct-2, bris-1, Y71G10AR.4, egl-4, lip-1, ipla-2, rabx-5, pqn-20, M01B12.4, mtm-6, ndrr-2, bath-40, trk-1, unc-18, rimb-1, ida-1, grk-2, pis-1, B0546.3, pde-1, nca-2, Y51F10.3,
nhr-6, pkc-1, Y17G7B.21, zig-5, rbf-1, glb-25, mfsd-6, Y50D7A.8, unc-9, pll-1, fnip-2, gpa-7, mgl-3, rskn-1, M03C11.1, T28B11.1, unc-33, qui-1, twk-2, cab-1, dop-6, daf-5, ceh-24, ing-3, ncx-4,
attf-3, dgk-5, ceh-14, C24A8.6, R10F2.5, dmsr-6, unc-2, set-16, Y92H12BM.1, C35E7.6, lem-2, toe-4, rfip-2, lin-59, drn-1, trp-2, phkb-1, cpx-2, eat-4, nssp-61, unc-11, glc-3, Y41E3.7, efr-3, F19C6.3,
scrm-1, F41H10.3, dgk-4, mtm-10, cnk-1, fmil-1, F54C9.7, Y54G2A.26, taf-6.2, tol-1, olrn-1, fbxa-152, plx-1, M04F3.5, adm-2, M106.2, cha-1, K09E9.4, kcnl-3, skn-1, F53C11.5, R04E5.8, ubc-21, kvs-3, ptc-1,
unc-10, ubxn-3, lin-45, flp-1, K10C3.4, R02F2.1, unc-7, egl-10, rbc-1, nhl-2, ptp-3, Y75B8A.13, Y59A8B.21, unc-34, btbd-10, nrsn-1, tsg-101, dgk-3, fzr-1, egl-21, unc-51, vab-1, dkf-2, camt-1, R01E6.7,
npr-10, T07F12.4, frm-8, nep-11, lat-1, dhhc-8, F53F8.5, gpcp-1, nhr-71, zfp-1, dgk-1, tub-2, dop-5, ubc-8, gpb-1, itsn-1, unc-26, dmsr-3, piki-1, prhg-1, nrx-1, ilcr-1, sam-10, pcf-11, T13A10.2

Gene set: clathrin-coated vesicle (GO:0030136)
